Organism: Homo sapiens
Source: Enrichr library Virus-Host PPI P-HIPSTer 2020
Set type: human proteins that interact, or are predicted to interact, with a virus or viral protein
Resource: http://phipster.org/

Genes (86):
DIAPH1, SRSF1, EVL, CTNNB1, NUCLEOLIN, EIF3G, YWHAH, RBM27, VARS1, CPEB2, EEF2, BAG3, ESR1, MSN, YY1, SUMO2, STAT1, NPM1, SUPT5H, SFPQ, SBDS, HNRNPA3, VCAM1, CELF5, U2AF2,
ATM, NONO, YWHAZ, GSK3B, TRIB3, WASF1, RBM44, RBMXL3, CDK2, PTBP3, PTBP1, YWHAB, B2M, CELF4, CSNK2A1, PFAS, TP53, SART3, SRC, BRCA1, YWHAG, SRSF9, SRPK2, PTBP2, PABPC4L,
HSP90AA1, FMNL1, BRD4, NDUFA9, RPL24, SRSF5, FASLG, PABPC1, RBM8A, CD8A, ELAVL1, EZR, SREK1, NOL8, ARHGEF11, YWHAQ, BOLL, TRIM28, RBM38, GRB2, ARHGEF4, SFN, STAT3, SYVN1, TIAL1,
FN1, YWHAE, ENAH, HNRNPC, HSPA5, PCBP1, HNRNPM, RBM4, LRRK2, EP300, EGFR

Gene list: Human papillomavirus type 86 putative regulatory protein E2 (gene: E2)
